MH2 domain binding
Rattus norvegicus, Gene Ontology annotations

Binding to a MH2 (MAD homology 2) protein domain. The MH2 domain is found at the carboxy-terminus of MAD related proteins such as Smads. The MH2 domain mediates interaction with a wide variety of proteins and provides specificity and selectivity to Smad function and also is critical for mediating interactions in Smad oligomers.

Identifier: GO:0035500
Synonyms: MAD homology 2 domain binding
Parent terms: is a protein domain specific binding
Aspect: molecular function
Evidence codes: IEA electronic annotation; ISO sequence orthology; ISS sequence or structural similarity

Genes annotated directly (2):
- Ddx5 (DEAD-box helicase 5): enables, IEA; ISO
- Hmga2 (high mobility group AT-hook 2): enables, ISS; IEA; ISO
